Organism: Homo sapiens
Source: Harmonizome dataset GO Biological Process Annotations 2015
Set type: biological process

Genes (18):
- ACHE (acetylcholinesterase (Yt blood group))
- AP1AR (adaptor related protein complex 1 associated regulatory protein)
- ARAP1 (ArfGAP with RhoGAP domain, ankyrin repeat and PH domain 1)
- CHMP5 (charged multivesicular body protein 5)
- DAB2 (DAB adaptor protein 2)
- ECE1 (endothelin converting enzyme 1)
- KIF16B (kinesin family member 16B)
- LAMTOR1 (late endosomal/lysosomal adaptor, MAPK and MTOR activator 1)
- NSF (N-ethylmaleimide sensitive factor, vesicle fusing ATPase)
- OPTN (optineurin)
- PCSK9 (proprotein convertase subtilisin/kexin type 9)
- POPDC1 (popeye domain cAMP effector 1)
- PSEN1 (presenilin 1)
- RAMP3 (receptor activity modifying protein 3)
- SCRIB (scribble planar cell polarity protein)
- SNCA (synuclein alpha)
- TRAT1 (T cell receptor associated transmembrane adaptor 1)
- VAMP3 (vesicle associated membrane protein 3)

Gene set: regulation of receptor recycling
Any process that modulates the frequency, rate, or extent of receptor recycling. (Gene Ontology, GO_0001919)
Link: http://amigo.geneontology.org/amigo/term/GO:0001919
